# galactose transmembrane transport

Organism: Bos taurus
Source: Gene Ontology annotations
Aspect: biological process
Evidence codes: IEA electronic annotation; ISS sequence or structural similarity

The process in which galactose is transported across a lipid bilayer, from one side of a membrane to the other. D-galactose is widely distributed in combined form in plants, animals and microorganisms as a constituent of oligo- and polysaccharides; it also occurs in galactolipids and as its glucoside in lactose and melibiose.

Genes annotated directly (3):
- SLC2A3 (solute carrier family 2 member 3): involved in, ISS
- SLC5A1 (solute carrier family 5 member 1): involved in, IEA
- SLC2A2 (solute carrier family 2 member 2): involved in, ISS

Identifier: GO:0015757
Parent terms: is a hexose transmembrane transport
